GO term: glycine amidinotransferase activity
Species: Sus scrofa
Database: Gene Ontology annotations
Description: Catalysis of the reaction: L-arginine + glycine = L-ornithine + guanidinoacetate.
Identifier: GO:0015068
Parent terms: is a amidinotransferase activity
Aspect: molecular function
Evidence codes: IBA biological aspect of ancestor; IEA electronic annotation; ISS sequence or structural similarity

Genes annotated directly (1):
- GATM (glycine amidinotransferase): enables, IEA; ISS; IBA
